WAY-297248
Homo sapiens, Probes & Drugs

Targets (9):
- TSHR (thyroid stimulating hormone receptor): biochemical pActivity 4.8
- HSD17B10 (hydroxysteroid 17-beta dehydrogenase 10): biochemical pActivity 5.2
- KMT2A (lysine methyltransferase 2A): biochemical pActivity 4.8
- RORC (RAR related orphan receptor C): biochemical pActivity 5.75
- MEN1 (menin 1): biochemical pActivity 4.8
- SKA: biochemical pActivity 5.45
- TP53 (tumor protein p53): biochemical pActivity 5.0
- FBXO3 (F-box protein 3): biochemical pActivity 4.7
- KDM4E (lysine demethylase 4E): biochemical pActivity 4.55
